Organism: Homo sapiens
Source: Harmonizome dataset GO Biological Process Annotations 2025
Set type: biological process
Association: gene-biological process associations from curated gene annotations
Measurement: association by literature curation

Genes (71):
AKT1S1 ATM ATXN3 ATXN3L BMAL1 CASTOR1 CASTOR2 DDIT4 DEPDC5 DEPTOR ENDOG FLCN FNIP1 GSK3A GSK3B ITFG2 KICS2 KPTN MAPK3 MAPKAPK5 MINAR1 MIOS NHLRC1 NLK NPC1
NPRL2 NPRL3 OTUD7B PDCD6 PELI1 PREX1 PREX2 PRKAA1 PRKAA2 PRKACB PRKCA RNF152 RNF167 RPS6KA1 RPS6KB1 SAMTOR SAR1A SAR1B SEC13 SEH1L SESN1 SESN2 SESN3 SH3BP4 SIRT1
SPAAR STK11 SZT2 TBC1D7 TBK1 TIPE1 TMEM127 TSC1 TSC2 UBE2D1 UBE2N UBE2W UBE3A UBR1 UBR2 USP7 VHL WDR24 WDR59 YWHAG YWHAZ

Gene list: negative regulation of TOR signaling
Any process that stops, prevents, or reduces the frequency, rate or extent of TOR signaling. (Gene Ontology, GO_0032007)
Link: http://amigo.geneontology.org/amigo/term/GO:0032007
